myo-inositol transmembrane transporter activity
Candida albicans SC5314, Gene Ontology annotations

Enables the transfer of myo-inositol from one side of a membrane to the other. Myo-inositol is 1,2,3,4,5/4,6-cyclohexanehexol, a growth factor for animals and microorganisms.

Identifier: GO:0005365
Synonyms: vitamin Bh transporter activity
Parent terms: is a polyol transmembrane transporter activity
Child terms with annotated genes: myo-inositol:proton symporter activity (1)
Aspect: molecular function
Evidence codes: IMP mutant phenotype; ISS sequence or structural similarity

Genes annotated directly (1):
- ITR1 (myo-inositol transporter): enables, IMP PMID:18268031; ISS PMID:18268031
